Set: Fetal Development-L2-Pancreas-Mesothelial Cells
Species: Homo sapiens
Database: Enrichr library Azimuth 2023
Set type: marker genes of a cell type
Resource: https://azimuth.hubmapconsortium.org/

Genes (9):
ATP2B1, BDKRB1, COL8A1, EGFL6, HAS1, IL6, MAFF, NAMPT, POSTN
